Organism: Homo sapiens
Source: Enrichr library DGIdb Drug Targets 2024
Set type: protein targets of a drug or compound
Resource: https://dgidb.org/

Genes (19):
AR, BIRC5, CES1, CES2, CYP3A4, CYP3A5, HPRT1, HSD17B10, IL18, IMPDH1, IMPDH2, NFATC1, PPARG, SLCO1B3, SMN1, SMN2, SNCA, UGT1A10, UGT1A7

Gene set: MYCOPHENOLIC ACID
